GO term: endocytic vesicle
Species: Candidozyma auris
Database: Gene Ontology annotations
Description: A membrane-bounded intracellular vesicle formed by invagination of the plasma membrane around an extracellular substance. Endocytic vesicles fuse with early endosomes to deliver the cargo for further sorting.
Identifier: GO:0030139
Synonyms: endocytotic transport vesicle; endocytotic vesicle
Parent terms: is a cytoplasmic vesicle
Aspect: cellular component
Evidence codes: IEA electronic annotation

Genes annotated directly (2):
- B9J08_002998: located in, IEA
- B9J08_004936: located in, IEA
